Organism: Homo sapiens
Source: TFLink, small- and large-scale evidence (part 2 of 4)

Targets, continued:
CBY1, SAR1A, SOX8, DCAF4, MEF2B, PATZ1, GAB3, DHX38, WWP1, CCDC169, TNRC6A, MXRA8, PLA2G2F, LRRC8D, DHDDS, MOSPD1, YIPF3, HLA-B, DIO2, AGFG1, SNAPC4, WASHC3, LAMTOR5, PCNT, PDZD2,
METTL2B, ZDHHC24, ADA2, NR4A2, HNRNPA2B1, MPST, VSIG10L, IP6K3, GPC1, SPEN, ACKR2, DMXL2, TRGJP, KLRG1, ARMH2, POLR2A, RPGR, SLC27A5, TAC3, KHDC4, BAP1, IST1, HARS2, MAP1LC3B, POLI,
PLA2G5, PDS5B, UQCRH, RNF126, WDR59, SIM1, EFCAB7, NTN3, TTF2, FCF1, TDP2, GLRX2, PAAF1, SRP68, AK9, PSMD7, SLC25A36, EFHD1, NUDT21, P2RX3, SAA4, EBI3, MAP3K1, DHRS11, SERINC4,
PPP1R3B, KLHL8, CEP164, SLC9B1, ACTMAP, L1CAM, RPA3, PIAS3, GEMIN7, MSANTD4, KHSRP, ACP7, ZNF69, UBAP2L, TMEM154, CBX2, ARNT, DNTTIP1, CIRBP, CHST11, TFB1M, NFIC, ATP5PD, FADS2, MRFAP1,
SEPTIN12, SNIP1, FKBP4, MEIKIN, CFAP90, SEC14L4, SLC26A1, GALNS, GID8, ANPEP, ANAPC1, PCDHGA1, RSAD2, C17orf58, DCAKD, PHB2, TENT5C, LCK, ATG16L2, CCDC117, ARID1A, NFYA, TRIM35, TXNL4B, POLR3A,
SGF29, LACC1, S100A10, MEIOB, IRS4, NFE2L2, ARHGEF7, RNF180, ALPP, GPSM1, ACE2, MYADM, FAM182B, COX6B2, CKLF-CMTM1, ROGDI, ZBTB38, ZNF3, MSH3, OR4K5, PMS1, ZNF708, BORA, HSPBP1, ZSWIM2,
LIX1L, ALPL, S1PR3, ZFP92, ZNF433, CYB5R5, LONP1, SRGAP3, ITPR3, ZNF442, DPY19L1, PDGFRB, RIPK1, CRIP2, COPG2, BTD, RNASE8, TTC33, HSF5, S100A16, TMEM132B, CACNA2D3, DPEP1, H2BC3, PXDC1,
ASXL1, TACC2, RPP14, PEX7, APBB1IP, SOD3, ARMC6, CIB1, ENGASE, KCNJ5-AS1, TSLIG2, AGL, ABRACL, CHFR, CEP95, ACAD9, UBE2E1, SLC35G6, BTRC, MTCL1, TRAPPC2, TMEM60, CLDN24, LY6K, CFL1,
HSPA4L, NCMAP, ARHGEF28, LYZ, CBLC, TRIM59, MYCBP, AFG2A, ATP8A1, KRTAP10-4, MBD5, PTPMT1, PRDM16, ITGB7, ACVR1B, PLD6, LRRCC1, NFIB, ANO1, MCAM, ZFX, MTSS2, GATAD2A, CIB2, COMMD6,
RGN, PALM2AKAP2, CD99L2, PGS1, IFITM2, CRLF3, PDE7B, PARP2, QNG1, GALNT18, C11orf98, YIPF4, MPC1, ZKSCAN5, APOF, CHST12, CFAP77, TPPP3, MEDAG, IL5RA, ZNF609, ZNF830, COL15A1, B2M, EIF2AK3,
YWHAQ, DORIP1, SPATA7, DRD4, DHFR, CGRRF1, CASK, FAM149B1, PPP1R12C, RAB11FIP1, GAPVD1, ZNF513, FNIP2, ITGAM, ARL6IP1, SSR1, MPLKIP, GOLGB1, UGT2A3, EPRS1, DXO, ORC2, CHML, BARX1, NTAQ1,
ACVR2B, PIGL, TSR2, ELP6, DCSTAMP, MTRES1, GHRH, SETD1A, ARHGAP24, NXN, TRIM31, RBM20, NOXA1, MAN1C1, SLC22A4, ASB2, THAP5, MRPS18A, RRBP1, YOD1, DDX18, CLPP, LGALS1, SREBF2, CDKN3,
COG2, CASTOR2, FAM20C, DCTN6, EIF4E1B, PSMB4, TMEM225, CSF2, ASPH, NHLRC1, WDR74, DERL2, ZNF839, GTF2I, ANKS4B, JSRP1, MAPK8IP3, AGXT, TDG, NTN1, MYO5C, CTF1, EPHX2, CFI, IRX5,
RABL6, GJB3, TCTA, NANOGNB, UXT, GANAB, PNO1, FSTL3, CCHCR1, SCRN2, ULK1, C1QBP, TLCD3A, GLYCTK, MBD6, PDE4C, ANKLE2, AP3B1, TTC14, RWDD2A, NAB1, FOXA2, UBXN4, ROBO3, TNFAIP3,
CUEDC1, TNFRSF10A, OSBP, COMMD3, CCL24, ZNF274, LAT2, ATXN7L3, ACSS3, C5, GRIN2C, PECAM1, EIF3D, MED28, GKAP1, P3H3, GPT, UBTF, PSMC3, CLDN11, KRCC1, SLC25A46, UNC93A, TMEFF1, TMEM208,
MLLT10, MET, XRN1, B4GALT2, EEF2K, COL6A1, DHX35, ZFTRAF1, POLE2, NAXD, TAF5, RNF8, RD3L, PAPPA, ACTR3, CDC14A, FGF9, TRIM44, SIX1, GIT1, ATF7IP2, IL40, DAZL, FOXJ1, ZHX1-C8orf76,
DHX33, MKRN2, AMDHD1, SHTN1, CDK7, ZFAND4, GNA12, METAP1D, SLC25A51, FAR2, ALAS1, FAM110B, PTGES3, IER3, TBC1D26, ICAM4, LRRC14B, MARCHF8, TRAPPC2B, ZGPAT, GART, REV1, PRDX3, NDUFA6, CDKN1A,
KIAA2013, BMX, CALCOCO2, RPL7L1, ACTN3, CHRM3, PSMC3IP, MED19, ZNF490, STX7, HMGXB4, FBRS, GSTK1, C8orf76, LCN9, UBE2Q2, ZNF781, ZDHHC5, KLHDC1, PAPSS1, CRABP2, IFT43, CNOT6L, GRK4, ITGA7,
FCER1A, HSPE1, PLEKHG7, MRPS24, AVIL, ADD3, SYT5, SH2D5, MYSM1, NLE1, FBXO48, ZNF205, RCOR3, EDA, MMP19, VPS50, MRNIP, PRAME, LMBRD1, THNSL1, CYP2W1, C12orf42, IFI30, RACGAP1, MAGI3,
LRP11, WDR25, BRICD5, WRN, RPL3L, AMER1, ASH2L, DPM1, MYRF, KIFC2, RANBP6, OPRL1, GPRC5A, RETSAT, EIF3B, TMPO, EPDR1, RNF19B, NCLN, SPMIP10, PRR4, ENPP7, ANKRD34A, IFT27, CTNNA2,
OAS2, RHNO1, SLIT3, KLHL32, CP, ALOX15, CACNA1D, DUSP8, YTHDF3, CTSA, F2RL3, RTKN, FAM219A, GUCA2B, GTF3C6, SMS, FUOM, MANEAL, LAPTM4B, TMC4, ERMAP, CPN2, LAMC2, PIGF, DRAM1,
ATP6V1G1, SPRED1, EPOR, SLC19A4P, ZNF41, REEP5, UBE2L6, CARNS1, UCN2, FANCC, CAGE1, TMPRSS4, MMP21, DLAT, HSPH1, CA9, SYT9, REPIN1, ZNF766, SDC3, PPWD1, ADORA2B, CALM1, MED15, TRIM4,
P4HB, ABHD8, GOLGA6L7, KLF3, MAFA, SCAP, KIAA0825, BRMS1L, SLC22A6, SCT, RELB, ANAPC11, SLC25A37, MACROD1, PSMG4, RAD54L2, ARFRP1, R3HCC1L, CUX2, PRORP, CDK12, CRTC3, KRT10-AS1, CYTH4, USP33,
EBP, NUDC, QSER1, CENPL, SLC35E2B, FAM53A, PHYHD1, THBS2, C11orf91, SPATA6L, ATF7-NPFF, PCNA, KATNA1, CCNB3, RIOX2, HHEX, IFITM1, SNRPB, RHOB, CCDC68, NR2C2, EMC10, ZNF24, SCRT2, CEMIP2,
GSE1, SPMIP5, MFF, ACO2, DNAAF1, ZFP14, CDKL4, ARL16, UFD1, CITED1, PCDHGC4, EMC4, SLC25A28, SLC7A4, ATP6V1F, C8orf88, CHMP4B, TDRD3, C11orf65, CFP, CCNJL, PHF5A, HTRA2, RND2, SELENOM,
CZIB, GEMIN6, DDX51, SMOX, POU6F2, WARS1, EFCAB14, FBXL15, IER3IP1, PCNX1, SNX19, CYP4A11, SPCS3, GTF2H4, CNOT1, LDHC, TAS2R13, MFSD6L, CIART, FGGY, PPP1R3G, COX17, CSF3, PTEN, CYB5D1,
RPS19BP1, SESN2, MOGAT1, SMARCD2, ITIH4, NSD3, EIF3I, CNTN1, RPH3A, HS2ST1, SMARCB1, MIS18BP1, RNH1, DNAH3, MAU2, RBM45, RUNDC3A, SAP30BP, UGDH, MTMR12, ESRP1, METTL8, KNCN, NCS1, PFKFB4,
ANXA9, RASAL3, RFX4, CDIP1, ZNF57, EWSR1, HBG2, TAF5L, NCR3LG1, CFAP20DC, ARF4, TRMT11, AJUBA, MKRN3, ENOPH1, LRRC47, NXT2, MRPL48, ABCC8, PDXP, ARHGAP8, HPSE, SEC62, ZNF550, ADGRA3,
FAM110D, C3orf38, MGST3, COX4I1, WDR7, CPSF1, BTN3A3, PGP, ISCA1, ATP11A, SLFNL1, PAQR8, CTCF, TNFSF9, OBI1, TMEM141, LILRA2, DDB1, STMN1, FEM1C, WDR93, AMER3, PPFIBP2, ZNF519, PRKDC,
TLCD4, ILF3, LLGL2, H2AC1, SLC39A3, IMMT, HCST, RB1CC1, TTLL6, CFAP161, SAMHD1, FOXJ3, XPO4, TXNDC11, ERLN, APOBEC3C, TIGD2, BCKDK, KEL, DRAP1, TTLL3, APOC4, SMIM29, DNAAF8, SMAP2,
MTHFD2L, HAUS8, YPEL1, SH3GLB2, IL27RA, MYO1D, RAF1, MERTK, ITGA5, TAF8, ZSCAN18, UPF1, UBP1, PCBP2, GNA13, FAM177A1, TWF2, MAN2C1, PPT2, TCF7, FOXL2, RUVBL1, TLR1, SRGAP2C, TNPO2,
TTC17, PKN3, RAE1, IRF6, ELF4, GMDS, ASAH1, TRGV9, SPICE1, MRPL12, CLCN5, PSMG2, TRABD2B, STEAP4, HCFC2, NDUFS2, COA7, VSIG10, RBM19, HAP1, PALLD, FPR2, COPS9, MPP1, NOMO3,
LOC112694756, NEU3, ZBTB37, CHST10, HERC4, PDCD7, HNRNPA3, CROT, NFATC4, CCZ1B, CELF4, PHOSPHO1, LARP1B, MYG1, MTFR2, TVP23B, SPATS2, HBA1, ESF1, PIGZ, GLUD2, DBF4B, GET3, RASSF2, MBOAT2,
CYP20A1, LHFPL2, SLC26A6, KEAP1, RIOK3, SNX9, ACY3, TRIM33, U2AF1L4, NUFIP1, SDCBP, RPL13, ANAPC7, HSPB2-C11orf52, PHKA1, SLIRP-OT1, ACP6, GBA1, CHCHD10, CCL20, ZC3H12C, SPTY2D1, IMPDH1, WNT10A, SP110,
RCL1, CMPK1, NADK, ACOX2, CLSTN2, MARCHF3, CLEC14A, ZDHHC7, CCDC184, LRRC42, UBA52, NREP, ZNF334, DNM2, DPH2, MINPP1, SRSF5, IL10RA, PRDM5, CCSER1, NCBP2AS2, MAPK11, CACTIN, HSDL1, STOML2,
GUCY1B1, SCG5, ZNF337, ATG9A, NCBP2, PRMT3, SLC2A11, ZBTB42, SIRT2, HNRNPL, PSD2, PTPRM, NLRC3, LGR6, UPK3A, TRPT1, CPSF3, FGD3, TSPYL6, PRELID1, ELP4, CNOT9, SLC38A12, TRIM37, NEK5,
GAL3ST1, DEPDC1B, TMEM123, CASP7, GRB7, DSCAM, RIT1, MCM8, SAAL1, ARHGAP5, PTP4A3, TTC39B, RAPGEF5, CANT1, CNOT11, STXBP2, FRYL, CUL1, RBX1, LMAN2L, EYA1, INCENP, TRBV7-3, BRD9, ABHD14B,
CACYBP, EPS8L3, SNX2, CXorf58, ETNK2, NAGK, NOL4L, PXK, FAM8A1, ZNF611, DCUN1D2, SERPINA1, VPS37D, SPATA18, OCEL1, BCL2L13, CCDC47, RNF141, ACLY, GTF2E2, MTFP1, SH3TC1, TMC5, DZIP3, FETUB,
GALM, CD19, GLS2, CCDC194, CFDP1, SYNRG, HPD, RAB3D, PARS2, CATIP, MANSC1, GOLIM4, TMC1, UBA6, DCAF8, KRI1, CD93, TESK1, SLC22A8, TERF1, ATP6V0A4, USF3, ZSWIM8, VSIG8, RBM38,
SDHAF4, TBR1, SEZ6, H2BC18, RPP21, KIF18B, PACRG, EIF4B, HDAC3, TOMM34, CMSS1, PLTP, GTPBP6, GUF1, DBN1, RHBDD2, ZNF774, IFT140, FBXL16, SPTSSB, EVI2B, PTPA, TXNDC2, KCNB2, LRP4,
F8, MESD, LRPAP1, PDGFC, CA5B, FTCD, PSMA5, PRICKLE1, TMED7, HIGD2A, ATOSA, GHR, XKR9, RUNX1T1, SLC66A1LP, ZNF707, TMEM223, DNAAF11, ST6GALNAC1, KDM5A, CAMP, PLAAT5, COX5A, LSM2, CCDC24,
B3GLCT, TMEM160, FTCDNL1, CKAP2, SLC35F2, SNRNP48, FTH1, INSC, STK4, VPS28, UVRAG, TMEM184A, E2F8, FAM174C, CD207, KDM7A, LYRM7, TEX14, LACTB2, ZCCHC7, ATP6V0E1, AZIN1, ZNF74, ATP8B3, TPT1,
TMEM129, NAGLU, USP35, ITLN1, FREM1, MRPL28, VAMP8, MALL, CCDC60, ZNF397, PFKL, SAXO1, PRPS2, TLR6, ELFN2, SASS6, ARPC4, R3HDM1, CAV1, LEPR, LENG1, HGF, LCN6, OSTC, HSH2D,
ZNF223, IL18RAP, TRIM6, IGFBP1, TYW1, ACER2, ALG10, NDC1, ATXN7L1, ZNF425, NOTCH2, C5AR2, ARK2C, IRF2BPL, DMAP1, NT5C1A, ZNF395, CEP120, ANKRD26, STAP2, OSTM1, FEZF2, TRIM36, KIAA0930, ADCY5,
TBC1D4, INTS4, SYPL1, DLEU1, POFUT1, MPC2, GK, NHEJ1, TSSK2, TRPC1, SUGP1, RPAIN, NATD1, RAB36, TAF6, NECTIN4, FAM13C, S100P, NAMPT, DGKG, MGAT2, ORC4, PANO1, ZNF236, NAA16,
LRRC8A, THOC5, TSPAN14, PRELP, IFITM10, NDUFA13, MRPS23, BTBD19, NAT16, SNCA, LCA5, AZU1, ARMC3, TRPM2, HOXB4, CISD2, RFNG, KRTAP10-1, NBR1, MMUT, SF3B4, RARRES2, COL21A1, SLC16A13, SLC17A9,
PCP4L1, CFLAR, ANXA6, UBE3B, MIGA2, SREBF1, SPATA24, SLC6A19, MAPK12, AK4, MT-ND1, ADCK5, ARMC7, CEP170, KRT80, TRUB2, SWAP70, NRTN, PROSER2, KMT5B, THAP7, TBCD, PATL1, FAM120AOS, ACOT9,
COQ7, UQCR10, ZMAT1, THAP9, LAMP1, NSL1, RAP2A, TFB2M, NR1D2, DLG2, ZNF394, SFXN2, ABHD14A, C6orf163, PARP4, RPL22L1, FOXO4, RAD51B, C2orf72, PEAK1, FBXL17, SOWAHC, ZNF526, WDR41, PLK4,
FKBP3, P2RX7, PPP2R3A, CD40, HBS1L, CHAF1B, TRPM7, SNAPIN, LMLN, LRP8, RDH14, FEM1A, VMA12, RETREG3, FHIP1A, GOT1, KCNF1, CLINT1, C3orf80, SCYL3, DCST2, C12orf76, OTULIN, RAB2B, BOLA1,
SGO1, TMPRSS11E, DHX36, CYP3A43, NIBAN2, CERCAM, ITIH2, ALKBH2, SLC26A7, RRAGA, IL1B, SLC25A3, C6orf47, NDUFB10, TTI1, TMEM170B, SETBP1, TYSND1, PPFIA4, HNRNPAB, TMEM80, CSE1L, STK11, ZSCAN22, CTIF,
ATP6V1E1, DENND2C, OIT3, CORO2B, ZSCAN31, DGUOK, NRDE2, AFF1, PSMA2, CALR3, TRIP4, ZNG1A, NUP37, VKORC1, DIS3L2, ENPP3, ZRSR2, TCP11L1, RASAL1, PPTC7, RBMX, COPA, PDCD6, ERGIC1, RNF6,
CRACDL, DNAJC25-GNG10, ADGRD1, SMLR1, MTRNR2L1, TTC28, ZMIZ2, CGAS, PDAP1, TOP3A, MFSD1, NAIF1, ARHGEF2, ENG, HOXB2, POLR2H, ZNF358, EFNB1, CLN3, FYRD1, SRPK1, TMEM52B, OGFOD2, DOLK, KCNN2,
SPATC1, HDGF, MTARC1, MAN1A2, IRF8, TNFSF12, MT-CO2, NEU4, COPS7A, ZNF460, APP, COASY, MRPL22, PCGF5, STK26, SPNS1, BLVRB, SLITRK6, MDM4, ANXA5, TEX2, DDX39A, DIP2C, PGM3, RUVBL2,
ABI3BP, KANSL3, FREM2, VDR, RNF20, PRG2, FAXDC2, MED17, HMCN2, KAT8, TSG101, IGHD3-10, ADGRL1, ENTPD1, DNAJA1, NF2, SLC44A1, KRT5, SNAPC2, DDIT4L, ZNF750, UBE2F-SCLY, GTF2A1, PLEKHG6, SLC5A9,
SWI5, NSD1, AKAP19, SYNE4, RASSF8, SIRT7, TRMT61A, ABCF3, NAA10, CHCHD4, NPAS1, SLN, SELENOV, USP18, HDLBP, CCDC86, IDH1, CCDC62, KLHDC8B, CSRP1, TAX1BP3, CAPRIN2, BTG3, C1QTNF7, NECTIN3,
TARS1, P4HTM, MIMS2, MYL5, PRTG, PJA2, ASNS, GATC, PRELID3B, IGHD3-3, UNC5CL, LYPD3, PTTG1, PHTF2, PKDCC, CIMIP6, PSMD10, FLII, CAPN9, GTF2H1, ATRX, PPP1R11, NCAPG, VCAN, CA11,
RHBDL1, ERMN, LHFPL5, DENND3, SPATA13, IFI27L1, SEC13, YDJC, BLOC1S5-TXNDC5, POLR3E, C21orf91, RPL36AL, RELL1, PLPP1, CEP112, KDM4C, COXFA4L2, ASPNAT, ZUP1, ZNF23, CEBPB, MT2A, TAF15, GFRA1, KMT2C,
TPD52L2, CFAP74, CRYBG1, SSUH2, PPIL6, SDF4, PRIMPOL, NINJ2, IPO9, CTH, NXNL2, NAT10, RIPOR1, LURAP1, TOMM20L, FGF12, SGK3, FBXW4, TPSAB1, RAD23A, GAS7, REN, JAKMIP2, RAB11FIP5, SRXN1,
ATP11B, CHTOP, ZNF2, MYO15A, ARHGEF4, RCHY1, TK1, RLN3, TP53I11, POMT2, VPS13D, MAP3K9, MARCHF4, CA3, TBC1D9B, ADCK1, AOX1, CLPS, TMEM14C, ELSPBP1, ERICH6, IFT81, RPS10-NUDT3, ZCWPW1, CHMP2A,
PSMB1, FMNL2, ERCC4, IFT38, MTPN, GCC2, STARD4, SCRIB, PCMTD2, PRDM11, HELB, EVPLL, ZNF428, TLK2, RPL39, PKD2L2, GLRX5, JKAMP, RAB11A, PEX3, ADAMTS17, DEAF1, TMEM209, ZNF574, HRCT1,
TRBJ1-4, ITGB6, SEC63, FAM53C, ANKMY2, DRC8, TMEM91, ADIPOR1, TMEM242, FICD, GPR27, SLCO4A1, SELENBP1, S100Z, RSPO4, GINS1, FAXC, MIEN1, UBE2B, SCNN1A, HSD3B7, DHRS4L2, RCAN1, BMP4, SDC1,
PLA2G4C, PAN2, CD46, CRB3, SLC25A53, AUNIP, SCAMP2, DGCR8, COPE, TBL1XR1, CRAMP1, SMTN, CSTB, IFITM3, ITSN1, QRFP, ATXN1L, TMEM42, NAPG, MUC17, CCDC82, TMT1B, IL17RC, G3BP2, TMEM167B,
ZNF350, GRAMD1C, DAB2IP, TMOD2, IL3RA, RNASEH1, PUS7L, IPO11, LOC402624, EIF2AK1, TAF1, C4BPA, GLRB, PRSS21, TRIM24, PIK3CA, DCUN1D5, BCL11B, TADA3, IL6R, CLDN23, POR, GPR180, PPIL3, C3orf52,
ABI2, RASA2, MB, TCEAL3, TNFRSF13C, ME1, DENND5A, HOXC6, OGDHL, SLC25A27, GDPD2, CYRIB, NOL3, GTPBP3, IGF2R, ERCC1, RPL39L, APOC2, HMGA1, TCEA2, WNT11, FAM3B, NEK6, BEND4, TRAJ22,
SLC6A9, IGF2BP2, YJU2, ZNF845, F10, POLR3GL, PRR12, SERPING1, CCM2, ZNF335, CDK18, POLR1C, RAB40B, NRG2, GJC3, SEC61A1, PYGB, SNRK, DDX1, PPP1R14A, MFSD12, MFSD2B, HID1, ASF1B, VAPB,
TTC29, MRPL55, ASDURF, SYTL2, IL17D, SH3PXD2A, RAB3A, RPS9, SRBD1, URI1, PIGB, NLN, CKS2, ZHX3, CAPRIN1, MTERF3, MFAP3L, GATB, ANKEF1, BAG3, VMO1, OR1J1, BOD1, HTATIP2, PPP1R16A,
STUM, STMN3, RNF24, TRIM26, EML2, GFPT1, VDAC1, ST6GALNAC2, ZNF782, ZC3H6, SOFU1, ZNF416, TSPAN1, PDK1, GALNTL5, GPRC5C, ZNF93, ATP5F1B, TIGAR, CPSF6, MARVELD3, MYLK4, CAVIN1, PRSS22, ATF7,
ANKHD1-EIF4EBP3, RNF224, DAGLB, EDNRB, ANAPC16, H2AC21, TSPAN15, SCNN1D, LDB3, PDE10A, CLTA, PSEN2, ESYT2, RNF121, FBXO46, SNTB1, WAPL, BCKDHB, ACOT8, ZNF587, PLA2G2E, TNRC6B, CIAO3, ZNF674, PRR18,
SH3BP2, MANBAL, GAS6, EP300, MAPDA, UPP1, LHX2, MINDY1, SUN3, MON2, FGD4, PSPN, STX3, RASL10B, FBXL6, MICU2, ADH5, EPB41L1, RNF168, ANGPTL1, IRF2BP1, GLIPR1L2, ABCE1, RUBCN, APPL1,
PPP1R10, EPHX3, YWHAE, SMPDL3A, CTRB2, SSTR5, RAD51D, YWHAB, SIAH1, EHMT2, NECTIN2, CBR3, ITGAV, ITPKC, ALX4, KDELR2, C11orf52, EMP1, HUS1, KIF5A, TPM2, RNF7, MTR, DCP1A, JMJD4,
HS1BP3, ST8SIA4, SVBP, GPRIN1, FXYD7, MSANTD2, ERAL1, TRPC6, LDLRAP1, CLEC3A, EXOC2, IL4R, GEN1, RP2, HBQ1, CSTF1, PKLR, DLX2, TMEM98, SLC67A1, TTC9, ZNF853, CCND1, CDH18, EHBP1L1,
SLC11A1, RNF169, RFC3, MST1, PARK7, MBTPS2, REDIC1, CXXC1, WDPCP, ANO10, CORO7-PAM16, PAICS, TBPL1, KRTCAP3, RNF135, CDCA4, RECQL, CDH24, GTF3C2, PROB1, SLC4A1, RBBP8NL, TBX1, KRT10, RAD54L,
NPHS1, ATG2B, MAT2B, CIT, H1-0, KIAA2012, SRF, MUC2, GPATCH8, ACOT13, RPL9, NQO2, MAGEB2, ACAP3, MPO, TM6SF1, MCRIP2, POLL, AKT1, SGIP1, MED21, CCDC25, URM1, NICOL1, ATP7A,
CHRNB1, LIN7C, ZNF891, POLR2L, GABPA, UBE2V2, SLC11A2, B3GNT8, FYB1, TEKT3, STARD3NL, UBE4A, NECAP1, WWC3, ZNF888, YAP1, MYCBP2, CAV3, ACBD5, SLC19A2, MLEC, ELP3, TATDN3, ZW10, IFT74,
IZUMO2, ANTKMT, SH2B1, AFG1L, MPV17, CRYBA2, DLX4, FUCA1, XDH, NR4A1, SAR1B, H2AC11, SIDT1, SLC22A17, PTTG2, HEPHL1, SNX6, CPEB3, BICRAL, POLM, MCU, RARS1, AP2B1, C2orf92, RAB23,
PMEPA1, MNMIP1, AKIRIN2, NYX, KHNYN, MVP, SLC39A6, CLPTM1L, TMEM125, INTS13, LEMD3, PRKN, LIMK2, TUBA4A, EIF6, PILRA, CATSPERD, PIWIL3, EBF4, MID2, STK31, GABBR2, HDAC5, PRXL2B, PTCH1,
AXL, SUPT3H, DEPTOR, PCBP4, SLC31A2, NAALAD2, HP1BP3, AQP7, MAP4K1, DNAJB14, CCT3, IGSF9B, INAVA, RITA1, FKTN, CNTRL, ANK3, ARF1, DMRT2, EMSY, METTL27, ACSBG1, TMEM164, CALB1, METTL15,
BICRA, THSD7A, LHX1, BSX, SLC43A1, EXOSC1, COTL1, AGMAT, BFSP1, LRP3, B3GNT5, CHRNA5, TRIM45, EMC3, SLC66A1, RHOBTB3, TMCO4, GUCD1, BCAM, CDC25B, KCNS3, BOP1, ZNHIT6, BRCA1, PDZD4,
SRSF4, CNR2, AMDHD2, ABCA6, TUBB2B, KRTAP9-6, BCAS4, TP53I13, SLC34A3, CBX1, WDR1, PMM1, TBCK, CAMKK1, TEX15, GNG13, RPIA, BEND2, SLF1, ZNF248, CHUK, ANKRD13C, DCLRE1C, DDX23, OPN1LW,
TBC1D24, LRRC14, DYNC1I1, TOM1L1, CALM2, UQCRB, ISL1, TRIM52, HMG20B, TEX261, ZNF44, ANKRD36B, DUSP2, LBX2, ILF2, DNAJB12, TMCC2, CREBL2, ZC3H18, MRPS11, LARP4, ARHGAP28, PGBD1, GULP1, ESR1,
IMMP1L, PIK3R3, MCOLN1, AKNA, CFAP20, GRWD1, IL17RB, ZNF256, MATCAP1, LPCAT4, FMC1, CYB561D1, GFOD1, MISP, PYDC2, CIROZ, ARPC1B, TMEM163, ETV1, MRPS30, PRPSAP2, MYOF, CDK17, KLK1, GLB1,
NUDT2, MAP4, CYRIA, TMPRSS6, SLC49A4, TEFM, GLT8D2, TP53BP2, PGLYRP3, MROH2B, CACNG4, POFUT2, LRRC57, EIF2B3, ALAS2, COMMD9, RND1, TMED10, TENT5B, AMH, EPHA3, MCUB, HIPK2, LGI4, ASB7,
POLR2J, SETD2, PI4K2A, ZDHHC9, NID2, TBC1D10B, PGLYRP4, ACACB, DROSHA, PCMT1, HERC6, RABL2A, HSPG2, E2F5, RRP36, BPTF, GGPS1, RHBDD1, ZNF362, ZNF556, RNF225, DHRS12, SLC39A4, NLRC5, NDUFB7,
PHLDA3, RAB11FIP4, MSTO1, COG8, LEMD2, RFX5, WIPI1, SLC40A1, STAT5B, AQP4, ZC3HC1, KSR1, PSPH, TSPYL2, CCNL1, USP21, ZCCHC17, SPRR2A, HERC5, ARL5A, PRMT2, NOTCH2NLA, ZNF616, ST8SIA1, BLACE,
RGL3, MTIF3, ACO1, VANGL2, CMIP, AXIN2, ZNF234, VMP1, TBC1D1, CNRIP1, IMPACT, RBM15B, CSNK1G3, HRK, CDH1, ERO1B, ZNF589, CADM4, RNF216, SLC41A2, FOXO3, CCDC85C, SCMH1, TAB1, PTPN6,
GIPC2, NFS1, DENND4C, TMEM245, CALU, EEF1D, NEDD1, LAMB3, ZFHX3, HSPA6, BMP7, SKA2, CHSY3, COL7A1, HYAL1, KDELR1, SNX15, TAF11, CD274, PROCR, COL14A1, TARS3, ZNF552, HMG20A, JMY,
ABT1, BABAM2, PRPF19, IQUB, KCNMB3, TIPARP, ACTR1B, DTD1, RALGAPA2, PHAF1, INSR, UBTD2, ZBTB10, TMEM134, TMEM128, TMC6, ZNF786, GATA1, GABARAPL1, EIF2B1, ZNF572, GFPT2, GGT1, THTPA, UROS,
IQCK, RRAGC, PBLD, TNFRSF10C, POLD3, WDR17, HNRNPC, FZD3, ZNF280B, GPHRB, C1orf210, SSBP3, ZDHHC6, STX8, NOM1, ZNRF1, KIF1A, SPHK1, IDO1, JUP, PDGFA, ACBD7, INSYN1, TNFRSF10B, CLEC4M,
RSBN1L, ARTN, RRP15, DIMT1, C4BPB, DDX3X, KIF6, CKS1B, SPRY2, ABHD17C, DLK2, SLC39A2, ANKLE1, SIMC1, ACVR2A, C20orf202, CD55, EEF1E1-BLOC1S5, ARID1B, VAMP3, PLAAT3, JADE2, DCAF15, RALGAPB, CCDC137,
AHNAK, MOCS3, FBN3, NBPF1, AIF1, ASAP3, LSM7, ZBTB47, TLCD2, REC114, ZNF644, CYBC1, NOVA1, HAUS5, VSTM2A, MUTYH, SLC25A39, DDHD1, APRT, MKKS, STK16, BORCS6, FAM53B, MFAP3, ITPRID2,
PCDH12, CRCP, AMFR, CCDC97, MAMSTR, CPNE8, RPF2, NUDCD1, RAB42, ZNF808, DSCC1, ZNF230, PKD1, USP16, RPS20, TMEM230, HOOK3, ARHGAP18, FRMD4A, TRAPPC6B, ETV6, ANGPT1, YWHAH, ATOH1, CCNDBP1,
IL23R, PDZK1IP1, ABR, FBLIM1, ARHGEF25, OAS1, TEX28, ZNF607, HDAC8, RALBP1, APBA3, TMEM38B, PNMA8A, MAPRE2, CNIH2, TMEM187, FBXL8, ITPKB, SAT1, RPS12, OTUD6B, HSF4, RNF113A, IQCN, BEST3,
DPY19L4, KARS1, MAP1S, SLC39A8, INSM2, TMEM94, COG3, IRAK4, HEYL, TEDC1, PRMT7, PTGER4, PLXDC1, ZBTB26, PPEF1, SETD1B, NLK, HSPA1B, SUMO3, TFEB, SLC52A3, TTF1, GFM1, ATG10, CTCFL,
LRBA, FOXP1, PUF60, ACP1, OTUD5, MAP4K5, CPT1C, GOLGA2, CDK5RAP3, LSP1, MOCS2, SLC25A45, ULK3, CNR1, DPY19L2, ZNF530, CCL23, MAPKAPK3, RAD51AP2, MTCH2, SLC38A5, SLC5A2, DEF6, ZNF296, LMX1B,
PIPOX, LOC102724560, L2HGDH, NUP188, LMF2, SRPRA, AKR1D1, ZNF554, NHSL3, GRN, IPO13, DNER, CFAP54, ZNF573, EDEM3, CDC34, HIKESHI, KRT17, MAP3K8, MYORG, CLEC9A, RPL10A, NCEH1, IK, TIMM50,
CATSPER4, IRF9, PPP1R15A, RSBN1, DNAH7, ABHD14A-ACY1, DNTTIP2, ZNF250, C1RL, COBLL1, SNRPD2, ARMH3, MYO6, KANK2, NDRG1, USP19, PHF13, C4orf36, SMIM14, SPDYC, GARS1, GSTO1, YBX1, MZT1, USP43,
ARHGEF11, KDR, SFMBT1, PNPLA7, ARFGEF1, PERP, LRSAM1, CNNM2, MORN3, ADD2, MTRFR, DENND6B, SLC7A6, CYTH2, JAK2, GABBR1, DOCK8, HVCN1, DGKI, SRL, ADIRF, RASSF1, ACAT2, CLSTN3, CYB5R4,
RNF43, ABCC1, NFU1, CUL4B, ARHGEF3, SPATS2L, TIMM8B, ATRIP, MTUS2, TMCC1, BRD8, WDR62, UNC79, MAP3K6, POPDC1, PIM1, ANLN, CYP4V2, RUSC1, FLYWCH1, TNIP1, MCL1, ADAM11, LDB1, CDK4,
PIP5K1C, FAM107B, CLCN4, HS6ST2, DAND5, ITCH, MRTFB, CRELD2, COP1, INF2, TCF12, TUBB2A, LRRC9, PROSER3, DNAJC6, C1orf116, FBXW7, TEX10, WASHC2C, CILK1, GFER, ROR1, RXRB, ACADVL, C17orf75,
UFM1, BIRC6, SFXN3, SEPTIN2, EXOC7, GPR137C, BPNT2, RPGRIP1, CREBRF, MTUS1, CCDC27, NIPSNAP1, DDR1, STX10, RAD1, IGLV3-21, RBM18, ALDH1B1, NEK9, TRBJ1-5, COLQ, DHX16, ZHX2, GTF2H3, ZNF747,
PSMB7, HLA-DMA, COPS3, CBX6, PPP1R13B, GSTT4, TMEM59, TEX264, FUNDC2, HNRNPM, VASN, NRG3, FBLN1, RPS19, RABGAP1, DUSP10, TLCD5, TTC8, PXYLP1, NAALADL2, ADTRP, EPHB4, EDIL3, ZDHHC23, REEP3,
RDH10, CCDC9B, KLF1, CPSF7, HNF1A, SCN7A, KPNA3, BTBD3, TMEM161A, SERGEF, PCOLCE2, DUXB, RAVER1, SIRAL2, NCOR1, DOCK2, STEAP1, TTC23L, C1S, JDP2, COA4, LMBR1L, JPT1, VPS11, THOP1,
ZNF700, RNF39, DCAF6, TRIT1, LYSMD4, HDIP1, PRPF31, POLA2, EMID1, DECR1, EPC1, PSMF1, CFAP53, DCDC2B, SEZ6L2, ASS1, ACTA2, NTMT1, HDDC2, ESRRG, CCDC28B, PPM1L, WDR26, SETD9, TPR,
LTB4R, ANAPC5, SMU1, CSF2RB, DNAJC10, SLC38A8, NR1I2, MAP2K5, EFCAB12, SPACDR, IGLL5, NTN4, FAM228B, SLC45A1, ETFBKMT, GATA2, SSNA1, UBL5, PLEKHH3, ELP2, VWDE, DEDD2, PRR5, RGS9, ATP6V0D1,
CCDC157, PTPRZ1, LEPROTL1, MYL11, TRIP12, TSR1, ARGLU1, CCDC163, RPP40, STK17B, PPP1R14B, CERS4, SLC25A4, TMEM183A, EIF4H, SRRT, COXFA4, SLC71A1, ARK2N, TMEM185B, RFX3, VSTM2L, CPA3, TCFL5, POC1A,
ATN1, ATP5F1EP2, SLC35G1, UTP18, KHDRBS1, PPP1R35, PLIN1, WNK2, ISCA2, ZBTB5, KDM5C, BNIP2, C2CD2, TIA1, SPMIP6, TUBGCP4, RPL4, COX6B1, PPM1M, MAPK8IP1, MFAP4, EXT2, ATP6V0A1, CABLES1, USP20,
SLC7A8, MPZL2, CHEK2, HEATR5B, DTX1, LTV1, MMP2, NSUN5, CYP2U1, CXADR, DCUN1D4, H2BC11, TPX2, PLXNB1, RWDD1, NSMAF, HMGB3, PRSS50, BORCS7-ASMT, ZP3, LIMS1, ZNF444, ROMO1, CPLX3, DTX3,
PRPSAP1, FXR2, HHATL, APOE, DNAAF3, METAP1, TENT4A, EIF2S1, CCNT1, TPSB2, HSD17B7, SUSD2, DQX1, SLC39A5, PFDN6, STAB1, SEC23B, ZMYND19, BDKRB1, TNS3, SRRM5, GNL3, HAVCR1, ZC2HC1A, PTPN13,
QRSL1, ERI3, TRIM9, GPC2, TFPT, CETN2, ATP1A1, KIF2C, HRH3, MRPL2, CHRAC1, TEX11, BLTP2, SPCS2, SHB, ACSL6, IGLV1-51, DGCR2, APOC3, HAT1, ZBTB8B, FTL, AOPEP, TOMM20, IL12B,
LRP1, PDXDC1, LRP2, CDC42EP1, NKAIN3, KRT16, CLTC, LRRC74B, SULT4A1, TEX38, PIGM, N4BP1, GNMT, NRBP2, USP48, ZFPM1, SRGN, FANCI, C1QTNF5, PIGP, TPMT, BMP2K, RPL8, NRAS, CARS2,
NCKIPSD, ADAMTS2, OBSL1, DHRS7B, CDC25C, CFAP298, IFT70B, WBP2NL, HNRNPD, C1QTNF9, ELOA2, GOLGA3, TPD52, BUD13, UBXN2A, CHLSN, RIMKLB, ABCG4, RSL24D1, ELL, TSPAN18, RBM39, CLEC1B, GLRX, SUMO1,
ASB1, SNX25, PLCB3, ODF2L, VRK2, C4orf33, RNF149, DLG1, SIPA1L2, PRR11, ABCC9, AK1, TRIP10, GRIN2D, NUP85, SUPT5H, WBP11, KREMEN1, MED26, ARHGAP27, GTF2H2C, ATG16L1, C15orf61, TRDJ1, ERCC2,
REEP2, VNN3P, C1orf74, HMOX1, QTGAL, ARHGAP33, HACD3, ABCC3, SND1, BICDL2, GLE1, UST, ZNF407, ADPRM, GM2A, RPS6KA5, TRMT112, NCKAP5, CLIC6, DCP2, BUD23, CNPY2, TRAV18, CHMP4A, TPST2,
SELENOH, UBOX5, COX7A2L, AVP, ADRA1B, KIF23, SPATA9, TRIM15, UNC50, GRIN1, ZNF181, CNOT2, LRRC4, SLC12A1, IL12A, NASP, LMO7, SPATA31H1, FMO5, PLAUR, STAM, SLC43A3, SHH, MARCHF9, DMBX1,
TIMCC, TXNRD1, INTS14, ANO5, PUM3, KNG1, DCAF16, HSPA9, NDEL1, POLR3C, ADGRA2, ZNF8, MRGPRE, NENF, HBEGF, AP4B1, RASGRP3, QARS1, DOK7, SYCE2, SIDT2, TSPYL1, SHMT1, MSL3, CEP19,
CYB5A, ITM2A, SMTNL2, CARD10, ID2, DDR2, ATP6V1B1, DPM2, LRRC8B, SLC17A2, KLC1, ACTN1, SPACA9, NRDC, FGF2, PPP4C, ZDHHC21, ZDHHC3, CLSTN1, RBM3, MLF1, IRF2, ZNF668, TMEM109, ZNF770,
ROCK2, PRKAR2B, FHAD1, TLE6, ST13, CCL14, KRT7, TRPV1, IFIT1, TKTL1, SKP2, PIGH, LMO4, DFFB, RAB7B, FBXO41, KLHL42, NUDT22, EIF4EBP2, PPP1R37, NEDD9, DDX28, FANCA, MSI1, AGGF1,
WBP2, RBM4B, WDR12, FKBP5, ADCK2, CAPN12, STK10, CST5, CEP57L1, TMEM43, TOPORS, ZNRD2, TPGS2, ZNF184, ADAMTS14, AMN1, GLYATL1, ARHGAP12, PDCD11, ANO6, GSC2, CTSD, IFNAR1, NES, RUNDC1,
USP31, METTL4, MSMP, NFKBIB, MRFAP1L1, ZNF737, CXCL17, PITPNM1, ABTB1, IKBKE, TSSK3, DOLPP1, CFAP221, PHLDB2, VWA3B, GPR21, CDHR3, MEGF9, TLN1, MRPL30, UTS2B, SLC8A2, GPR143, HEMK1, ZSCAN5A,
RAC1, SLC49A3, ARHGEF9, PPRC1, ZNF215, TTC9C, SPATA2, TSTD2, VDAC2, CXorf66, MCOLN2, OPA3, SLTM, HCN2, ZNF600, TTC39C, CYP11B2, WIZ, EPS15, MASP1, DGCR6L, NSUN6, CTSH, LRRC23, PRKCI,
CLMB, SLC35A1, SIGMAR1, SPOUT1, SUN2, EPHA10, LARP1, SLC25A32, DNAAF4, WNT4, FHDC1, LNP1, ADPGK, CXCL16, TGFB1I1, FBXO45, PHF11, EHBP1, USP30, ARL13B, FNIP1, PYROXD2, CCDC59, LBR, ZNF207,
RAD9A, ATP10D, CYP4F11, SLC6A6, MORF4L2, ST3GAL3, COPG1, CHRNA1, JRK, ZNF511-PRAP1, KRR1, UNG, NUP133, FBXO43, HSPA5, DIO1, TMEM40, SLC26A11, ZAR1L, WDR36, PIK3R5, GGCT, RFX6, ADGRB3, METTL1,
TRPV3, ACY1, SELENOO, ABCF2, ZNF25, DAGLA, KCTD6, RAP2C, EIF4A2, CAMLG, SERPINA6, USP53, NHLRC4, CENPA, DNAJA2, CFB, UBE2O, ZNF721, C1orf162, HAPSTR1, SMC2, MYD88, STX1A, HNRNPUL1, SPHKAP,
RAPH1, PPP1R3E, CLVS1, DNAJB1, ISG15, MBTD1, SPHK2, ZFP62, RHOD, KIAA0586, CDC7, PHC2, DOP1A, ANGEL2, CBFB, NUP153, IL23A, SLC25A15, GPSM3, SERPINF1, SMAD5, LRGUK, NPAT, ERI2, B3GALT6,
UTP3, HSPA4, HLF, MAD2L2, RHCG, CNOT6, MANEA, TCF4, LSM14A, POLD1, IQGAP3, KLHDC3, THAP10, TASP1, ADAM33, CYP1B1, EPHA2, RAB20, SLC35E4, RFT1, SLC37A1, ARHGEF40, GOPC, ACSL4, PTPRJ,
CLNS1A, RAB3GAP2, AP1G2, APOBEC3H, ZBTB21, UBR4, MZT2B, EGLN1, ZBTB4, KMT2D, POGLUT2, CSK, PTP4A2, UBL4A, CCNC, GSDMA, XXYLT1, ELMO3, DUS1L, LY6G5B, CORO7, NMBR, STARD7, GGA3, FAM187A,
CES4A, CREB1, ZNF570, POLR2B, FBXO17, PSMD13, HSD17B4, MMEL1, SHROOM1, GALNT8, SCN1B, DNLZ, DEPP1, ZNF467, ATXN7L2, CFAP73, CDCA8, CAND1, LNX1, GPR68, SEC24A, VWA7, RPS4X, RAP2B, ALPG,
CAPG, IWS1, AARSD1, ZNF559, SLC25A21, ARRB1, ZNF354A, GDAP1, PADI2, TUBA1B, OAZ2, BAP18, RND3, UPP2, RPH3AL, CDKN2B, L3MBTL2, CWC27, NABP1, CCDC88C, LDHB, NUP42, WAS, KISS1R, USP10,
DGLUCY, UPK2, GNG4, SSBP4, UBA5, KLK5, ARRDC3, TMC7, BRSK2, ENTPD3, SMARCA2, TMEM184C, TGFBRAP1, SMIM9, PTAFR, ZNF106, BCL2, PMAIP1, SLC27A1, MTMR3, TYROBP, ITK, RNF34, ANKRD17, PDE11A,
DCAF7, FERRY3, NACA, ZNF146, PIGW, ZBTB39, ZNF200, USP36, ZKSCAN8, ATAD2, CGB2, MYO1E, PITPNB, DDX5, PIP4P1, DVL1, GORASP1, HINFP, TMEM54, TMUB2, ZNF440, EVPL, MISP3, THAP12, ADAT1,
RAET1L, PPP5C, ATPSCKMT, TSPAN17, MLIP, PREB, TMED1, PSKH2, WSCD2, ZNF496, ZNF319, MUC1, CSNK2B, ADAM10, KBTBD2, ERGIC2, CHD4, SCAPER, OPN3, PRDX5, GDF2, IGFL4, TGDS, ZNF771, MARK4,
UBE2D3, CARHSP1, IFI35, TCF7L2, TIMM44, SLC22A13, TAF1B, NAE1, EFEMP2, FAM89A, LENG8, CENPK, KLF15, EXOC3L2, TAMM41, CEP85, MYRIP, TMEM147, FLYWCH2, PDZRN4, BCS1L, ANKRD23, WDR53, YAF2, GP6,
POP5, WDR13, KRTAP2-3, RAB10, PSMA4, TM4SF1, NFE2, NR3C2, EPC2, TMEM191B, ZNF514, SELP, LIN37, HELLS, ATP12A, TM9SF4, ZCCHC10, MYO15B, LTAP1, MILR1, SPEF1, CD58, NRIP2, TBC1D8, PDIA2,
RCC2, CIZ1, GCM2, GCNT2, DUSP16, ABHD17B, TRAV9-2, ANXA2R, CYP26A1, EMX1, CYTIP, SPRED2, LY75, SLC16A3, AHDC1, MS4A2, USP34, IL9R, IGLV3-12, HOOK1, CPS1, ACOX3, PCGF3, PPP3CB, ESS2,
PDHA1, MACF1, ITGA3, FABP3, G2E3, CA2, SUSD3, MAPKAPK2, KRABD5, ZNF286A, SYTL5, SLC29A2, INSIG2, B4GAT1, STARD5, RNF4, RFC5, GPR78, FAM171A2, ZKSCAN2, PACS2, CNOT10, RSPH4A, CMPK2, ZNRF2,
EMG1, IARS2, PREX2, SFR1, SLC2A5, MRGBP, TLR4, OPTN, WDR6, SARM1, ARFGAP1, THADA, DDB2, LEPROT, HSD17B8, SLC25A24, HILPDA, SLC75A1, DEFB127, ZNF385A, DNAJC8, ZNF814, SPDL1, MIB1, DDX19A,
TTLL11, MRPS2, ADCY4, RETREG1, PAQR3, RPUSD1, CALML5, GBP4, DVL3, NTRK2, CDHR5, TUSC2, CCNB1, SCRT1, MISFA, DYNC1I2, FNDC4, N4BP2L2, LIAT1, NIN, NUP210, EXOSC4, SH3BP4, QSOX1, ALDH1A2

Transcription factor: NR2F2 (nuclear receptor subfamily 2 group F member 2)
